Phenotype: increased hibernoma incidence
Species: Mus musculus
Database: Mouse Genome Informatics, Mammalian Phenotype annotations of single-gene genotypes
Description: greater than the expected number of a benign neoplasm derived from brown fat occurring in a specific population in a given time period
Identifier: MP:0010344
Synonyms: increased brown adipose tissue tumor incidence
Parent terms: is a increased lipoma incidence

Genes whose perturbation gives this phenotype (3):
- Efna1 (ephrin A1): Efna1<tm1a(EUCOMM)Wtsi>/Efna1<tm1a(EUCOMM)Wtsi> PMID:24652767
- Pinx1 (PIN2/TERF1 interacting, telomerase inhibitor 1): Pinx1<tm1.1Kplu>/Pinx1<+> PMID:21436583
- Trp53 (transformation related protein 53): Trp53<tm1.2Awbr>/Trp53<tm1.2Awbr> PMID:21411755; Trp53<tm1.2Awbr>/Trp53<+> PMID:21411755
